microRNA set: SOSS complex (GO:0070876)
Species: Homo sapiens
Database: miEAA, GO Annotations indirect mature

microRNAs (136):
- hsa-miR-215-5p
- hsa-miR-924
- hsa-miR-769-5p
- hsa-miR-26b-5p
- hsa-miR-3612
- hsa-miR-595
- hsa-miR-3121-5p
- hsa-miR-500a-5p
- hsa-miR-302d-5p
- hsa-miR-4432
- hsa-miR-4761-3p
- hsa-miR-377-5p
- hsa-miR-208b-3p
- hsa-miR-342-3p
- hsa-miR-6813-5p
- hsa-miR-625-3p
- hsa-miR-4489
- hsa-miR-9500
- hsa-miR-6764-5p
- hsa-miR-5196-5p
- hsa-miR-4774-3p
- hsa-miR-487a-3p
- hsa-miR-4464
- hsa-miR-208a-3p
- hsa-miR-106b-5p
- hsa-miR-4463
- hsa-miR-1225-3p
- hsa-miR-4443
- hsa-miR-526b-5p
- hsa-miR-20a-5p
- hsa-miR-185-3p
- hsa-miR-3652
- hsa-miR-431-5p
- hsa-miR-561-5p
- hsa-miR-4253
- hsa-miR-3202
- hsa-miR-665
- hsa-miR-1277-5p
- hsa-let-7b-5p
- hsa-miR-190a-3p
- hsa-miR-1252-3p
- hsa-miR-17-5p
- hsa-miR-501-5p
- hsa-miR-301a-3p
- hsa-miR-744-5p
- hsa-miR-320a-3p
- hsa-miR-4307
- hsa-miR-519d-3p
- hsa-miR-95-5p
- hsa-miR-650
- hsa-miR-1233-3p
- hsa-miR-130b-3p
- hsa-miR-302b-5p
- hsa-miR-1915-3p
- hsa-miR-301b-3p
- hsa-miR-4748
- hsa-miR-544a
- hsa-miR-548az-5p
- hsa-miR-4465
- hsa-miR-3135b
- hsa-miR-335-5p
- hsa-miR-4647
- hsa-miR-561-3p
- hsa-miR-765
- hsa-miR-762
- hsa-miR-655-5p
- hsa-miR-454-3p
- hsa-miR-4635
- hsa-miR-340-5p
- hsa-miR-1249-5p
- hsa-miR-5008-5p
- hsa-miR-539-3p
- hsa-miR-4492
- hsa-miR-485-3p
- hsa-miR-505-3p
- hsa-miR-4662b
- hsa-miR-519a-3p
- hsa-miR-4294
- hsa-miR-3152-5p
- hsa-miR-1297
- hsa-miR-548t-5p
- hsa-miR-92b-3p
- hsa-miR-5692a
- hsa-miR-6085
- hsa-miR-8069
- hsa-miR-3646
- hsa-miR-6069
- hsa-miR-5001-5p
- hsa-miR-6879-5p
- hsa-miR-4430
- hsa-miR-4498
- hsa-miR-6797-5p
- hsa-miR-20b-5p
- hsa-miR-580-5p
- hsa-miR-3188
- hsa-miR-874-5p
- hsa-miR-4436b-3p
- hsa-miR-5003-5p
- hsa-miR-93-5p
- hsa-miR-192-5p
- hsa-miR-130a-3p
- hsa-miR-4426
- hsa-miR-548at-5p
- hsa-miR-6086
- hsa-miR-7113-5p
- hsa-miR-4632-5p
- hsa-miR-3163
- hsa-miR-484
- hsa-miR-548n
- hsa-miR-3179
- hsa-miR-6830-5p
- hsa-miR-4255
- hsa-miR-412-3p
- hsa-miR-221-3p
- hsa-miR-7843-5p
- hsa-miR-124-5p
- hsa-miR-6840-3p
- hsa-miR-3666
- hsa-miR-499a-5p
- hsa-miR-6836-3p
- hsa-miR-32-3p
- hsa-miR-4295
- hsa-miR-4747-5p
- hsa-miR-526b-3p
- hsa-miR-106a-5p
- hsa-miR-26a-5p
- hsa-miR-6862-5p
- hsa-miR-519b-3p
- hsa-miR-4729
- hsa-miR-410-3p
- hsa-miR-4779
- hsa-miR-8087
- hsa-miR-519c-3p
- hsa-miR-6735-5p
- hsa-miR-5011-5p
- hsa-miR-5697
